Organism: Homo sapiens
Source: Enrichr library GWAS Catalog 2025
Set type: genes mapped to variants associated with a trait
Resource: https://www.ebi.ac.uk/gwas

Genes (34):
MMP16, APOE, NECTIN2, WDFY3, TOMM40, ARAP3, DAPK2, GRM1, CCDC60, EPB41L3, NAA60, ICOSLG, MTCL1, RAP2B, DTHD1, HSD17B6, ZBTB14, MAGEF1, ADGRL4, RIPK2, SLITRK1, CDS1, CYP4V2, ADGRL2, ATF3,
GATD3, PCDH1, SDR9C7, NDUFV2, EFR3A, ADCY8, IDH1, HTN1, APOC1

Gene list: CEREBRAL AMYLOID DEPOSITION (PET IMAGING)
